Organism: Drosophila melanogaster
Source: Alliance of Genome Resources disease annotations
Evidence codes: IEA electronic annotation

Associated genes (2):
- CG5921 (uncharacterized protein): implicated via orthology, IEA based on USH1C (Hsa), ush1c (Dre)
- CG1103 (uncharacterized protein): implicated via orthology, IEA based on clrn1 (Dre)

Further genes annotated to more specific terms (9):
Sans, Cad88C, dysc, Ndae1, Cib2, Cad99C, HisRS, Cad87A, ck

Disease: Usher syndrome
A syndrome characterized by a combination of hearing loss and visual impairment.
Identifier: DOID:0050439
Synonyms: dystrophia retinae pigmentosa dysostosis syndrome; Graefe Usher syndrome; Hallgren syndrome; retinitis pigmentosa and congenital deafness; Usher's syndrome
Parent terms: is a autosomal recessive disease; is a sensorineural hearing loss; is a retinitis pigmentosa; is a syndrome; is a Deaf-Blind Disorders
Child terms with annotated genes: Usher syndrome type 1 (7); Usher syndrome type 2 (2); Usher syndrome type 3 (2)
